Disease: monilethrix
Species: Rattus norvegicus
Database: Rat Genome Database disease ontology annotations
Description: A hair disease that is characterized by short, easily broken hair that results in alopecia and has material basis in mutations in genes for type II hair cortex keratins.
Identifier: DOID:0050472
Synonyms: MNLIX; nodose hair
Parent terms: is a autosomal dominant disease; is a hair disease; is a Genetic Skin Diseases; is a Multiple Abnormalities
Child terms with annotated genes: monilethrix 1 (2); monilethrix 2 (1); monilethrix 3 (1)
Evidence codes: ISO sequence orthology

Genes annotated directly (2):
- Krt83 (keratin 83): ISO from ClinVar PMID:25741868
- Krt86 (keratin 86): ISO from CTD

Further genes annotated to more specific terms (1):
- Krt81 (keratin 81)
